Organism: Homo sapiens
Source: Enrichr library Rummagene signatures
Set type: gene sets mined from supplementary tables of open-access papers
Resource: https://rummagene.com/

Labelled up (457):
VEGFA, CDKN2C, PLAU, HOXD13, LRRN4CL, IGF2BP2, HOXB7, MYBL2, EMP3, SLC47A1, MDK, CHRNA1, TNFAIP6, NUAK2, CLEC18B, HOXD11, COL1A2, MEOX2, CHST6, APOBEC3G, ADGRE5, RARRES2, CLCF1, IGFBP7, ITGA5,
CLEC18C, HSD3B7, MFAP2, TMSB10, TOP2A, FOXM1, TMEM176B, STEAP1, BCAT1, SERPINA5, PHLDA2, NNMT, ADAM12, RAB42, RGS16, VIM, APOBEC3H, KIF4A, ESM1, HOXB4, PCOLCE, SMIM3, TSTD1, LIF, CDCA8,
SUSD2, PIRT, DES, HOXA6, PSRC1, EGR1, DYNLT5, TNC, HOXC4, CAV2, AMIGO2, KIAA0040, EVA1B, G0S2, FOXJ1, NDC80, LOXL1, SPOCD1, POSTN, STEAP1B, B3GNT5, JHY, SERINC2, GAS2L3, SLC27A3,
MYBPH, COL6A2, SLC16A4, CYP27A1, IL1RAP, CDC20, TEAD4, IQGAP1, SERPINE1, ACTG2, HOXA3, SPINK8, FBLIM1, CFH, EMILIN2, JCHAIN, XKR8, CD93, PTTG3P, HOXC9, PTTG2, DEPDC1, GSX2, S100A10, PINLYP,
OTP, IGFBP2, HOXA2, TNFRSF14, CNGA3, KLHL4, PDPN, SLN, FGFRL1, AURKB, IFITM3, ITGA7, AQP5, PCLAF, TGFBI, PRPS2, CCDC8, HOXB2, HOXA1, PIMREG, PPCS, EVC2, PTTG1, TMEM176A, NUSAP1,
HOXA5, KIF2C, MT2A, GPX8, FABP5P3, TOM1L1, POGLUT3, CCNB1, FUCA2, GPNMB, SERPINF1, MT1X, PLA2G2A, CA3, H2BC13, F3, CXCL11, S100A3, COL5A2, PSMB9, TNFRSF1A, MRC2, ANXA2, ABCC3, TMEM158,
FSTL1, H2BC5, IFITM2, IGFBP3, RIN1, HBA2, GPX7, FLNC, MYL9, BGN, PDLIM4, ANGPT2, CENPK, PLIN2, LOXL2, EHD2, FN1, GPRC5A, COL4A2, TENT5B, MOXD1, HOPX, COL6A3, FAM20C, HOXA10,
STAC, ADGRE2, BCL3, ZYX, FABP5, KIF20A, LSP1, SPON2, GADD45A, DPP4, SHCBP1, CHRNA9, FAS, NKX2-5, CA2, NEK2, FABP7, DUSP5, TUBA1C, GSAP, HJURP, UBE2C, FKBP10, BIRC5, ASF1B,
HDHD3, TNFRSF11B, SH2D4A, HP, F2RL2, HPR, CD44, SPRY1, HS3ST3B1, STEAP3, DDIT4L, LGALS1, DUSP6, PLA2G5, TPX2, IQGAP2, AQP1, B3GNT7, NGFR, SRPX2, COL8A1, HSPG2, RINL, THBS1, CLIC1,
RHOD, ARC, CDKN3, MAP3K7CL, CHI3L1, PTX3, EYA4, TPPP3, MCUB, SDC1, CDC45, APOBEC3D, PKIB, EN1, ANXA2P2, CD151, VWA1, MSN, TM4SF1, F11R, GDF15, ARAP3, SOCS3, CAVIN3, GSDMD,
ANXA5, CA9, LUM, ADM, RAMP3, PRF1, ECHDC2, RRM2, TUBB6, CTF1, EMILIN1, SPRY4, IL13RA2, ARSJ, ATF3, SERPINA3, TROAP, IGFBP5, VASN, HOXD10, OSMR, ISG20, S100A6, MMP9, HSPB6,
OTOS, LGALS3, PHETA2, IGF2BP3, FAM181A, DMRTA2, HOXC10, SAA1, COL22A1, PSMB8, TACC3, TRPM8, TCEA3, CD52, CENPU, THBD, PLP2, FAM114A1, MARVELD1, PITX1, TRIP6, SPAG4, RBP1, PODNL1, CXCL9,
SERTAD1, E2F7, MYL12B, HOXD9, ANG, NCAPG, JUNB, LEFTY2, LTF, IGFBP4, BATF3, CD248, TEAD3, TGFB2, PTGFRN, ANXA1, FOSL1, NMNAT3, SNAI1, CCNB2, STC1, TYMS, APOBEC3B, HTRA3, SLC47A2,
FBLN5, PLEK2, MMP14, VAMP5, CENPA, DEPP1, TAGLN2, KIF4B, SLC43A3, ARL4C, PIPOX, PLEKHA4, PPIC, TWIST1, RAB36, DPEP1, LAMC1, AEBP1, PDGFD, HOXA4, CDK1, HSPB1, OCIAD2, ETV4, MGP,
MYL12A, CD63, CAV1, UPP1, LCTL, SHOX2, DLGAP5, CTHRC1, CCN4, TIMP1, SDC4, ADAM33, HOXB3, CAVIN1, EVA1C, PBK, NSUN7, PDLIM1, EMP1, TCIM, VAV3, S100A4, SOD3, ECSCR, RAB34,
HBA1, SERPINH1, GNG5B, SHROOM3, SKA1, CBR1, DRC1, ZDHHC12, RUBCNL, EFEMP2, CLEC5A, COL1A1, SLC2A10, ACTN1, SEC61G, FBLN7, LAMB1, COL3A1, GJB2, PDGFA, CPQ, SPC24, CCNA2, PRICKLE3, KCNE5,
ITPRIPL1, FBXO17, CXCL14, TGIF1, CEP55, COL4A1, SFRP4, LOX, HPD, CXCL10, TMBIM1, PLAUR, GNG5, S100A2, KIF23, GPR3, MFAP4, TNFRSF12A, TK1, SOCS1, HFE, LDHA, FKBP9, MAOB, TXLNB,
COL5A1, BCL2L12, CHST5, MELK, RPL39L, EMILIN3, LXN, ARL9, DCTD, DUSP23, SOCS2, KLHDC8A, TEX26, CLEC18A, GJC1, APOBEC3F, HOXA7, WDR38, GNG12, TMEM71, KCNE4, WEE1, LGR6, INAFM1, PLAT,
NPNT, S100A13, TEAD2, FMOD, KDELR3, SAA2, CASP6

Gene set: PMC9249059-DataSheet 1.xlsx-Table S11-Only Up-related Genes
Study: PMC9249059
